Organism: Danio rerio
Source: Gene Ontology annotations
Aspect: biological process
Evidence codes: IBA biological aspect of ancestor; IEA electronic annotation

Genes annotated directly (2):
- dmgdh (dimethylglycine dehydrogenase): involved in, IEA
- ache (acetylcholinesterase (Yt blood group)): involved in, IBA

GO term: choline metabolic process
The chemical reactions and pathways involving choline (2-hydroxyethyltrimethylammonium), an amino alcohol that occurs widely in living organisms as a constituent of certain types of phospholipids and in the neurotransmitter acetylcholine.
Identifier: GO:0019695
Synonyms: choline metabolism
Parent terms: is a metabolic process
